Organism: Drosophila melanogaster
Source: Gene Ontology annotations
Aspect: biological process
Evidence codes: IMP mutant phenotype

Genes annotated directly (1):
- spo (spook): involved in, IMP PMID:16949568

Further genes annotated to more specific terms (5):
- bsk (basket)
- gbb (glass bottom boat)
- puc (puckered)
- Rac1 (Rac1)
- tin (tinman)

GO term: embryonic digestive tract development
The process whose specific outcome is the progression of the gut over time, from its formation to the mature structure during embryonic development. The gut is the region of the digestive tract extending from the beginning of the intestines to the anus.
Identifier: GO:0048566
Parent terms: is a digestive tract development; is a embryonic organ development
Child terms with annotated genes: embryonic digestive tract morphogenesis (5); embryonic ectodermal digestive tract development (4)
